NONHSAG001301
Homo sapiens, miEAA, NPInter mature

microRNAs (10):
hsa-miR-503-3p, hsa-miR-195-3p, hsa-miR-145-3p, hsa-miR-15b-5p, hsa-miR-5195-3p, hsa-miR-424-5p, hsa-miR-520f-3p, hsa-miR-16-1-3p, hsa-miR-335-3p, hsa-miR-497-3p
